TFDP1 (transcription factor Dp-1)
Homo sapiens, TransmiR v3, ChIP-seq

Level 1: binding at a predicted promoter (181):
hsa-mir-10393, hsa-mir-10395, hsa-mir-10396a, hsa-mir-10397, hsa-mir-10398, hsa-mir-10399, hsa-mir-1179, hsa-mir-1180, hsa-mir-1183, hsa-mir-1184-1, hsa-mir-1184-3, hsa-mir-1199, hsa-mir-1205, hsa-mir-1206, hsa-mir-1207, hsa-mir-12115, hsa-mir-12122, hsa-mir-12127, hsa-mir-12130, hsa-mir-12136, hsa-mir-1225, hsa-mir-1233-1, hsa-mir-1234, hsa-mir-1250, hsa-mir-1255b-2,
hsa-mir-128-1, hsa-mir-1286, hsa-mir-129-2, hsa-mir-1290, hsa-mir-1301, hsa-mir-1302-10, hsa-mir-1302-2, hsa-mir-1302-3, hsa-mir-1303, hsa-mir-132, hsa-mir-144, hsa-mir-1538, hsa-mir-15a, hsa-mir-16-1, hsa-mir-1843, hsa-mir-195, hsa-mir-196a-1, hsa-mir-197, hsa-mir-21, hsa-mir-212, hsa-mir-23b, hsa-mir-24-1, hsa-mir-2467, hsa-mir-26a-1, hsa-mir-26b,
hsa-mir-27b, hsa-mir-3064, hsa-mir-3134, hsa-mir-3137, hsa-mir-3139, hsa-mir-3143, hsa-mir-3178, hsa-mir-3180-1, hsa-mir-3180-2, hsa-mir-3180-3, hsa-mir-3180-4, hsa-mir-3180-5, hsa-mir-3188, hsa-mir-335, hsa-mir-338, hsa-mir-33b, hsa-mir-342, hsa-mir-3613, hsa-mir-3648-2, hsa-mir-3661, hsa-mir-3688-2, hsa-mir-3908, hsa-mir-3913-1, hsa-mir-3913-2, hsa-mir-3919,
hsa-mir-3921, hsa-mir-3978, hsa-mir-4304, hsa-mir-4308, hsa-mir-4325, hsa-mir-4440, hsa-mir-4441, hsa-mir-4466, hsa-mir-4477a, hsa-mir-4486, hsa-mir-4488, hsa-mir-4508, hsa-mir-4514, hsa-mir-451a, hsa-mir-4520-2, hsa-mir-4521, hsa-mir-4530, hsa-mir-455, hsa-mir-4660, hsa-mir-4667, hsa-mir-4669, hsa-mir-4687, hsa-mir-4695, hsa-mir-4696, hsa-mir-4706,
hsa-mir-4710, hsa-mir-4712, hsa-mir-4716, hsa-mir-4726, hsa-mir-4732, hsa-mir-4734, hsa-mir-4746, hsa-mir-4762, hsa-mir-4773-2, hsa-mir-4785, hsa-mir-4793, hsa-mir-4797, hsa-mir-4804, hsa-mir-497, hsa-mir-4999, hsa-mir-5004, hsa-mir-5047, hsa-mir-5089, hsa-mir-5093, hsa-mir-5189, hsa-mir-5194, hsa-mir-548v, hsa-mir-551b, hsa-mir-5584, hsa-mir-563,
hsa-mir-564, hsa-mir-5684, hsa-mir-5693, hsa-mir-5696, hsa-mir-570, hsa-mir-5787, hsa-mir-6073, hsa-mir-6077, hsa-mir-6080, hsa-mir-6081, hsa-mir-612, hsa-mir-632, hsa-mir-639, hsa-mir-6505, hsa-mir-6511a-2, hsa-mir-652, hsa-mir-6529, hsa-mir-657, hsa-mir-659, hsa-mir-661, hsa-mir-670, hsa-mir-671, hsa-mir-6717, hsa-mir-6721, hsa-mir-6733,
hsa-mir-6737, hsa-mir-6754, hsa-mir-6765, hsa-mir-6770-2, hsa-mir-6773, hsa-mir-6777, hsa-mir-6782, hsa-mir-6784, hsa-mir-6786, hsa-mir-6787, hsa-mir-6788, hsa-mir-6796, hsa-mir-6805, hsa-mir-6810, hsa-mir-6821, hsa-mir-6825, hsa-mir-6835, hsa-mir-6842, hsa-mir-6859-2, hsa-mir-6871, hsa-mir-6883, hsa-mir-7-2, hsa-mir-7-3, hsa-mir-7846, hsa-mir-7976,
hsa-mir-8075, hsa-mir-9-1, hsa-mir-9-2, hsa-mir-9-3, hsa-mir-9718, hsa-mir-9986

Level 2: binding at a promoter supported by high-throughput data (414):
hsa-mir-298 hsa-mir-3620 hsa-mir-2277 hsa-mir-6882 hsa-mir-6767 hsa-mir-6876 hsa-mir-4677 hsa-mir-4453 hsa-mir-3193 hsa-mir-4633 hsa-mir-3618 hsa-mir-2278 hsa-mir-4438 hsa-mir-6739 hsa-mir-6084 hsa-mir-939 hsa-mir-130b hsa-mir-6839 hsa-mir-103a-2 hsa-mir-4646 hsa-mir-4642 hsa-let-7f-1 hsa-mir-3917 hsa-mir-3202-1 hsa-mir-6846
hsa-mir-1539 hsa-mir-6890 hsa-mir-6840 hsa-mir-4761 hsa-mir-6741 hsa-mir-4504 hsa-mir-943 hsa-mir-6766 hsa-mir-7-1 hsa-mir-877 hsa-mir-6736 hsa-mir-548o-2 hsa-mir-873 hsa-mir-25 hsa-mir-1244-1 hsa-mir-586 hsa-mir-6803 hsa-mir-4741 hsa-mir-6511b-2 hsa-mir-7110 hsa-mir-6816 hsa-mir-6857 hsa-mir-6780a hsa-mir-765 hsa-mir-550a-1
hsa-mir-20a hsa-mir-600 hsa-mir-4632 hsa-mir-449b hsa-mir-3179-4 hsa-mir-4449 hsa-mir-6075 hsa-mir-6870 hsa-mir-5000 hsa-mir-5682 hsa-mir-1304 hsa-mir-324 hsa-mir-15b hsa-mir-3155a hsa-mir-6804 hsa-mir-1278 hsa-mir-6866 hsa-mir-548bb hsa-mir-556 hsa-mir-4738 hsa-mir-590 hsa-mir-6827 hsa-mir-4517 hsa-mir-6797 hsa-mir-548aq
hsa-mir-3177 hsa-mir-301a hsa-mir-28 hsa-mir-548at hsa-mir-16-2 hsa-mir-1268b hsa-mir-4648 hsa-mir-6853 hsa-mir-6124 hsa-mir-3610 hsa-mir-6791 hsa-mir-4755 hsa-mir-5583-2 hsa-mir-591 hsa-mir-1825 hsa-mir-643 hsa-mir-1288 hsa-mir-29b-2 hsa-mir-601 hsa-mir-3122 hsa-mir-6512 hsa-mir-3130-2 hsa-mir-6770-3 hsa-mir-185 hsa-mir-6508
hsa-mir-3133 hsa-mir-93 hsa-mir-6772 hsa-mir-6775 hsa-mir-3165 hsa-mir-3150a hsa-mir-548ac hsa-mir-1292 hsa-mir-4263 hsa-mir-4749 hsa-mir-3656 hsa-mir-937 hsa-mir-4774 hsa-mir-3121 hsa-mir-3652 hsa-mir-4725 hsa-mir-4434 hsa-mir-6836 hsa-mir-4730 hsa-mir-5687 hsa-mir-942 hsa-mir-1291 hsa-mir-6764 hsa-mir-296 hsa-mir-3614
hsa-mir-6762 hsa-mir-106b hsa-mir-876 hsa-mir-5582 hsa-mir-7111 hsa-mir-3941 hsa-mir-151a hsa-mir-1227 hsa-mir-4511 hsa-mir-6726 hsa-mir-4641 hsa-mir-1178 hsa-mir-1266 hsa-mir-613 hsa-mir-301b hsa-mir-6133 hsa-mir-19b-1 hsa-mir-1254-1 hsa-mir-664b hsa-mir-19a hsa-mir-1256 hsa-mir-3173 hsa-mir-6783 hsa-mir-924 hsa-mir-6865
hsa-mir-6848 hsa-mir-6807 hsa-mir-4714 hsa-mir-3127 hsa-mir-5091 hsa-mir-4644 hsa-mir-92a-1 hsa-mir-3146 hsa-mir-4747 hsa-mir-4707 hsa-mir-4744 hsa-mir-4292 hsa-mir-6802 hsa-mir-1914 hsa-mir-6799 hsa-mir-4688 hsa-mir-6769a hsa-mir-6854 hsa-mir-1273c hsa-mir-6837 hsa-mir-544b hsa-mir-8072 hsa-mir-4680 hsa-mir-3651 hsa-mir-3909
hsa-mir-6719 hsa-mir-567 hsa-mir-30b hsa-mir-6833 hsa-mir-658 hsa-mir-625 hsa-mir-1908 hsa-mir-6832 hsa-mir-6859-1 hsa-mir-6869 hsa-mir-22 hsa-mir-4470 hsa-mir-4295 hsa-mir-4515 hsa-mir-6831 hsa-mir-375 hsa-mir-621 hsa-mir-5585 hsa-mir-548k hsa-mir-1302-4 hsa-mir-623 hsa-mir-4766 hsa-mir-1293 hsa-mir-4489 hsa-mir-4482
hsa-mir-4458 hsa-mir-6798 hsa-mir-6852 hsa-mir-3138 hsa-mir-5706 hsa-mir-6511b-1 hsa-mir-5581 hsa-mir-2909 hsa-mir-5001 hsa-mir-6878 hsa-mir-3653 hsa-mir-4657 hsa-mir-4668 hsa-mir-5009 hsa-mir-4467 hsa-mir-320a hsa-mir-4320 hsa-mir-4800 hsa-let-7i hsa-mir-4651 hsa-mir-664a hsa-mir-4503 hsa-mir-1322 hsa-mir-3912 hsa-mir-365b
hsa-mir-1226 hsa-mir-3677 hsa-mir-4771-2 hsa-mir-1181 hsa-mir-3128 hsa-mir-5003 hsa-mir-1236 hsa-mir-30d hsa-mir-4498 hsa-mir-6778 hsa-mir-647 hsa-mir-6079 hsa-mir-3198-2 hsa-mir-1224 hsa-mir-340 hsa-mir-548d-1 hsa-mir-548al hsa-mir-1273d hsa-mir-6849 hsa-mir-4659a hsa-mir-607 hsa-mir-3916 hsa-mir-6812 hsa-mir-5697 hsa-mir-3655
hsa-mir-3157 hsa-mir-3939 hsa-mir-3115 hsa-mir-7974 hsa-mir-4672 hsa-mir-1289-1 hsa-mir-6747 hsa-mir-6506 hsa-mir-378e hsa-mir-6755 hsa-mir-1248 hsa-mir-6888 hsa-mir-6879 hsa-mir-484 hsa-mir-597 hsa-mir-548l hsa-mir-5088 hsa-mir-6819 hsa-mir-6877 hsa-mir-1302-5 hsa-mir-6776 hsa-mir-626 hsa-mir-3654 hsa-mir-1204 hsa-mir-6515
hsa-mir-29c hsa-mir-3680-2 hsa-mir-17 hsa-mir-636 hsa-mir-548ar hsa-mir-1306 hsa-mir-4786 hsa-mir-5690 hsa-mir-6789 hsa-mir-425 hsa-mir-191 hsa-mir-6748 hsa-mir-4519 hsa-mir-4523 hsa-mir-589 hsa-mir-1253 hsa-mir-320b-2 hsa-mir-637 hsa-mir-4720 hsa-mir-6806 hsa-mir-4779 hsa-mir-4784 hsa-mir-8055 hsa-mir-6801 hsa-mir-5010
hsa-mir-6729 hsa-mir-6750 hsa-mir-3936 hsa-mir-6862-1 hsa-mir-3199-2 hsa-mir-3684 hsa-mir-548a-3 hsa-mir-922 hsa-mir-554 hsa-mir-8077 hsa-mir-6864 hsa-mir-30c-1 hsa-mir-4745 hsa-mir-210 hsa-mir-6511a-1 hsa-let-7d hsa-mir-3163 hsa-mir-5094 hsa-mir-6501 hsa-mir-4751 hsa-mir-5090 hsa-mir-6759 hsa-mir-6892 hsa-mir-3179-1 hsa-mir-580
hsa-mir-454 hsa-mir-6893 hsa-mir-640 hsa-mir-4721 hsa-mir-32 hsa-mir-8063 hsa-let-7a-1 hsa-mir-4781 hsa-mir-7107 hsa-mir-6770-1 hsa-mir-148a hsa-mir-933 hsa-mir-345 hsa-mir-4653 hsa-mir-193a hsa-mir-584 hsa-mir-6728 hsa-mir-6823 hsa-mir-3621 hsa-mir-761 hsa-mir-4782 hsa-mir-4444-1 hsa-mir-548e hsa-mir-4666a hsa-mir-6859-3
hsa-mir-103a-1 hsa-mir-101-2 hsa-mir-30e hsa-mir-6752 hsa-mir-548u hsa-mir-6843 hsa-mir-3942 hsa-mir-619 hsa-mir-4647 hsa-mir-3605 hsa-mir-588 hsa-mir-762 hsa-mir-1307 hsa-mir-558 hsa-mir-940 hsa-mir-8064 hsa-mir-5695 hsa-mir-1285-1 hsa-mir-6749 hsa-mir-1296 hsa-mir-628 hsa-mir-3680-1 hsa-mir-499a hsa-mir-4258 hsa-mir-548n
hsa-mir-609 hsa-mir-6824 hsa-mir-6514 hsa-mir-579 hsa-mir-7113 hsa-mir-7161 hsa-mir-6889 hsa-mir-3132 hsa-mir-449a hsa-mir-4326 hsa-mir-4485 hsa-mir-548b hsa-mir-6862-2 hsa-mir-4654 hsa-mir-1203 hsa-mir-6734 hsa-mir-593 hsa-mir-449c hsa-mir-562 hsa-mir-7150 hsa-mir-4691 hsa-mir-4727 hsa-mir-3662 hsa-mir-3181 hsa-mir-611
hsa-mir-6132 hsa-mir-3140 hsa-mir-7108 hsa-mir-6768 hsa-mir-3153 hsa-mir-630 hsa-mir-6516 hsa-mir-3692 hsa-mir-6070 hsa-mir-6838 hsa-mir-3170 hsa-mir-3940 hsa-mir-18a hsa-mir-3658
